Organism: Mus musculus
Source: miEAA, GO Annotations indirect mature

microRNAs (84):
- mmu-miR-882
- mmu-miR-126a-5p
- mmu-miR-3089-5p
- mmu-miR-344e-3p
- mmu-miR-137-3p
- mmu-miR-804
- mmu-miR-223-3p
- mmu-miR-26a-5p
- mmu-miR-30e-5p
- mmu-miR-9-5p
- mmu-miR-1955-3p
- mmu-miR-216b-5p
- mmu-miR-185-5p
- mmu-miR-3473a
- mmu-miR-1943-5p
- mmu-miR-216a-5p
- mmu-miR-30a-5p
- mmu-miR-148a-3p
- mmu-miR-7578
- mmu-miR-181a-5p
- mmu-miR-7a-1-3p
- mmu-miR-149-5p
- mmu-miR-466i-3p
- mmu-miR-669a-3p
- mmu-miR-1931
- mmu-miR-1a-3p
- mmu-miR-103-3p
- mmu-miR-451a
- mmu-miR-541-5p
- mmu-miR-329-3p
- mmu-miR-410-3p
- mmu-miR-30d-5p
- mmu-miR-5101
- mmu-miR-369-3p
- mmu-miR-204-5p
- mmu-miR-362-3p
- mmu-miR-136-5p
- mmu-miR-425-5p
- mmu-miR-34b-5p
- mmu-miR-758-3p
- mmu-miR-1192
- mmu-miR-17-5p
- mmu-miR-190a-5p
- mmu-miR-297a-5p
- mmu-miR-381-3p
- mmu-let-7d-5p
- mmu-miR-301b-3p
- mmu-miR-7a-2-3p
- mmu-miR-669o-3p
- mmu-miR-135a-5p
- mmu-miR-145a-5p
- mmu-miR-143-3p
- mmu-miR-20a-5p
- mmu-miR-340-5p
- mmu-miR-16-5p
- mmu-miR-155-5p
- mmu-miR-7b-5p
- mmu-miR-206-3p
- mmu-miR-106a-5p
- mmu-miR-324-3p
- mmu-miR-339-5p
- mmu-let-7b-5p
- mmu-miR-760-5p
- mmu-miR-124-3p
- mmu-miR-15a-5p
- mmu-miR-1195
- mmu-miR-743b-3p
- mmu-miR-19b-3p
- mmu-miR-452-5p
- mmu-miR-24-3p
- mmu-miR-743a-3p
- mmu-miR-495-3p
- mmu-miR-128-3p
- mmu-miR-679-3p
- mmu-miR-669a-3-3p
- mmu-miR-21a-3p
- mmu-miR-1896
- mmu-miR-376c-3p
- mmu-miR-362-5p
- mmu-miR-122-5p
- mmu-miR-1199-5p
- mmu-miR-200b-3p
- mmu-miR-344d-3p
- mmu-miR-374b-5p

microRNA set: regulation of long-term neuronal synaptic plasticity (GO:0048169)
